# PMC4519778-srep12524-s2.xls-Table S5-Supplementary Table S5 List Of All Identifed Alternative Transcription Events Betweeb MDMs And IPSDMs And In LPS Response IRF6

Organism: Homo sapiens
Source: Enrichr library Rummagene transcription factors
Set type: gene sets mined from supplementary tables of open-access papers
Resource: https://rummagene.com/

Genes (484):
NET1, PDLIM5, TCF4, BCL2L13, PDXK, PRKAG2, PTP4A2, RLIM, TACC1, GPATCH2, ARHGEF1, PABIR3, SLC39A11, ANKRD11, ATG7, SSNA1, PPP1R12A, RAP2C, RERE, FOSL1, SHISA5, NAV1, NDUFC1, RCAN1, MTMR1,
TRAM1, GXYLT1, LILRB5, CYRIA, SH3BP2, GTF2H2, RBM42, HELZ, SNX5, AMPD3, PPM1K, LRCH4, PRKAR1B, TAGLN, YIPF6, FKBP14, CDS2, LILRB2, ACLY, TNIK, RIPOR1, MRAS, TAF9, QKI, HOOK3,
STAT5A, APPBP2, DDOST, PRKCSH, EPB41L2, CAPG, WDR1, COMMD2, RXRA, IL10, ENTPD4, PLD1, GTF2H2C, ICOSLG, NCK1, TMEM167A, ARHGEF2, AFF1, CALHM6, LDB1, VCAN, IVD, TRPM2, SEMA4B, RB1,
LPL, LTA4H, ARHGEF3, SMARCE1, SORT1, BLOC1S6, MON2, CLSTN1, ESYT2, PCYOX1, UTRN, MTERF1, MPDU1, WDR36, INTS9, ZDHHC7, TASOR, QSER1, HMCES, GOLGA2, PTS, MAN2A2, ARHGAP17, ITGB1BP1, MTHFS,
ARAP1, NADK, ITGA6, TRAF1, LNPEP, MAPK6, TRIM25, EPG5, RSAD2, GALNT2, DPH3P1, ARHGAP26, RASA4B, CTTN, KDM5C, YIPF5, IMP4, DNAJB14, APOBEC3H, GOLIM4, PTGS1, IQSEC1, GTF2H2C_2, BBX, ARL8B,
LFNG, PCNX1, FBXO28, ZFC3H1, PLEKHA8P1, CHM, RPS6KB1, YTHDF3, GPATCH2L, ITGAE, SPRING1, APOBEC3D, TRAF3, ARMCX3, RGP1, SLC16A10, ATP1B1, EXT1, LITAF, IRF7, ATL3, OSBPL1A, TSC22D1, DEF8, SERPINB8,
APH1B, DICER1, UBXN2A, RNH1, BID, ARHGEF10L, MAPRE2, CYREN, CACUL1, KDM7A, TNS1, LONP2, RSRP1, JADE2, RABEPK, TMEM63B, SLF2, FOXK2, MAPK13, CUTA, MED8, INF2, NDEL1, METTL8, FBXO3,
FAM120B, TMOD2, ELF1, PGM3, MR1, MOB1A, DDX6, DAB2, ZBTB7A, RO60, LHFPL2, SNX24, SLC44A1, APOBEC3G, TMEM219, UBE2Z, ARHGAP27, RPP14, EPS15L1, RNF135, UBL4A, CASP7, STK17B, TCIRG1, MON1B,
SOD2, LRRC57, TADA2B, LILRA4, PHACTR4, CBX5, PAPOLG, PNPT1, BACH1, ACOX1, CD86, MCM5, ETF1, SESN3, GASK1B, TMEM248, GPX3, RASSF1, ARL1, RACGAP1, LILRA6, DGKZ, SIDT2, SPON2, NOLC1,
SH3GLB1, LZIC, LILRB1, GRAMD1A, PELO, PTK2B, VEGFB, NACC2, PARP10, MYO9B, ZKSCAN1, BCL6, FBXW2, ACP5, GSK3B, PRKY, TUBB2B, DNAJB2, DFFA, SNX4, CCNYL1, ADAR, ZC3H12C, FAH, SP1,
RSF1, OGFOD3, GCNT2, MAP3K20, SMAP2, NFIC, SBNO2, DUSP23, TIMM10B, VPS54, SUN2, ACAT2, ACSL5, SPAG9, FRMD4B, DIAPH1, CDCP1, CDC23, WARS1, MECP2, LIMS1, DEPDC1, KHNYN, MIA3, NCOA7,
TSC22D3, WLS, UGP2, CMKLR1, ANKFY1, U2AF1, RNF216, MAT2B, FNIP2, SAMD4A, VMA21, RGL1, APOBEC3F, MYO7A, SORBS3, LILRA2, ARHGAP45, MARK3, GTF2I, SRPK2, ACTN1, CAMK2D, CCNYL3, DPH3, HAUS6,
SLC16A6, ATP2A2, PSD3, RPS6KA3, ELOA, GTF2H3, AQP9, DNM2, RC3H2, UBR4, ARHGEF11, EIF4E2, RDX, EIF2AK2, MORC4, PLCB2, FMNL3, CELF2, AP2S1, APOBEC3B, UAP1, GAS7, IRAK3, NAPG, CCNYL2,
UBASH3B, CLINT1, ARID2, LIG1, KLHL36, IFRD1, COMMD5, BCLAF1, SPG7, BCL2L1, SPRED2, MALT1, TCEANC2, SLC7A7, AKAP8L, LIMK2, RGS19, MASTL, NPLOC4, TENT2, OSBPL9, NEMP1, GIMAP5, AGPAT3, SCN1B,
P2RX1, PCED1A, SPATS2L, PCSK7, SPHK1, ST8SIA4, NT5C3A, NSMAF, LANCL2, RMC1, ZBTB10, NRP1, CCDC149, RALGAPB, RABGAP1L, C2, UGGT1, PFKFB3, PID1, PRRC2B, PDE1B, WDR45, FAM222B, RBPJ, RNF170,
CCDC47, CALM3, PSMC5, CXADR, IER2, HYCC1, MAP3K7CL, FLVCR2, YLPM1, MAP4K4, SFMBT2, LCP1, FGFR1OP2, POLR2M, PLEKHA8, GOLGA4, KCTD10, NHSL3, PLEC, PCYT1A, RAB10, OPA3, LRRFIP1, IPO5, TBC1D17,
TMEM39A, BNIP3L, BAZ1A, JDP2, FN1, USF1, PKIB, TMEM87B, DOCK10, FBRSL1, MBNL1, TPCN1, SERPINF1, RAP1GDS1, PRKACB, SHC1, ATP6V1C1, RMDN1, IL18BP, EIF6, VPS13D, ST6GAL1, FAR1, FNBP1, LGALS8,
ECT2, RSPH3, RASSF5, ZNF385A, ECE1, IGF1, RASA4, ZC3HAV1, GOSR1, CAST, TOR1AIP2, SNX11, SESN1, PRKX, MRPS16, ARIH2, RELCH, ASAH1, MAOA, PAM, PYM1, ITPRID2, ARB2A, SLC48A1, PLS3,
RGS3, CLK4, NIN, MMP19, NXT2, NUP155, MRPL52, LILRA1, TNIP1, LATS1, LILRA3, MAFF, PAFAH1B1, RCAN3, SLC35B4, MVB12A, MTHFR, CLN8, HSBP1, GTPBP1, SENP5, PRMT2, KIF23, ASB1, CCRL2,
UBXN7, PDLIM7, PTPA, LTB4R, RC3H1, FAM107B, SPAG1, WIPF1, ADA

Study: PMC4519778
